Organism: Danio rerio
Source: Alliance of Genome Resources disease annotations
Evidence codes: IEA electronic annotation

Associated genes (2):
- ntrk2a (neurotrophic tyrosine kinase, receptor, type 2a): implicated via orthology, IEA based on NTRK2 (Hsa)
- ntrk2b (neurotrophic tyrosine kinase, receptor, type 2b): implicated via orthology, IEA based on NTRK2 (Hsa)

Disease: developmental and epileptic encephalopathy 58
A developmental and epileptic encephalopathy characterized by onset in the first days or months of life of infantile spasms and refractory seizures, global developmental delay, and impaired intellectual development that has material basis in heterozygous mutation in the NTRK2 gene on chromosome 9q21.
Identifier: DOID:0080285
Synonyms: DEE58; early infantile epileptic encephalopathy 58; EIEE58
Parent terms: is a early infantile epileptic encephalopathy; is a autosomal dominant disease; is a developmental and epileptic encephalopathy
